polycystic kidney disease 4
Xenopus laevis, Alliance of Genome Resources disease annotations

A autosomal recessive polycystic kidney disease that has material basis in mutation in the PKD4 gene.

Identifier: DOID:0080212
Synonyms: infantile polycystic kidney disease, type 1; infantile polycystic kidney disease, type I; PKD4; PKHD1; polycystic kidney and hepatic disease 1; polycystic kidney and hepatic disease 1 (autosomal recessive)
Parent terms: is a autosomal recessive polycystic kidney disease
Evidence codes: IEA electronic annotation

Associated genes (1):
- pkhd1.L (PKHD1 ciliary IPT domain containing fibrocystin/polyductin L homeolog): implicated via orthology, IEA based on PKHD1 (Hsa)
